# positive regulation of execution phase of apoptosis

Organism: Canis lupus familiaris
Source: Gene Ontology annotations
Aspect: biological process
Evidence codes: IEA electronic annotation

Any process that activates or increases the frequency, rate or extent of execution phase of apoptosis.

Genes annotated directly: involved in, IEA (8):
CASP10, DLC1, TP53BP2, NDUFA13, CASP9, FADD, FAP, CASP8

Identifier: GO:1900119
Synonyms: up regulation of execution phase of apoptosis; up-regulation of execution phase of apoptosis; upregulation of execution phase of apoptosis
Parent terms: is a positive regulation of apoptotic process; is a regulation of execution phase of apoptosis
Regulates: positively regulates execution phase of apoptosis
